# Clathrin adaptor, alpha/beta/gamma-adaptin, appendage, Ig-like subdomain

Organism: Homo sapiens
Source: Enrichr library InterPro Domains 2019
Set type: genes whose proteins contain a domain or belong to a family
Resource: https://www.ebi.ac.uk/interpro/

Genes (9):
AP1G1, GGA1, AP1G2, GGA2, AP1B1, GGA3, AP2A2, AP2A1, AP2B1
